HMG20A (high mobility group 20A)
Homo sapiens, ChEA3 tissue library, liver

Content: genes co-expressed with the factor in samples of this tissue

Co-expressed genes (300):
ICE2 ZNF24 SLC30A9 SMC5 MON2 CEP120 SMAD4 ZNF770 PPP4R3B ZZZ3 CCNT2 YTHDC2 CNOT7 OXR1 ARRDC3 PCMTD2 ZBTB33 ZNF510 SLF2 ERI2 MBLAC2 UBR2 FAN1 CMTR2 UHMK1
CAPN7 AASDH CELF1 SLC11A2 ZKSCAN8 USP47 PTAR1 BCL2L13 ITCH MTX3 LARP4 POLR2M EPS15 WDR48 TMEM170B DICER1 PRMT9 IREB2 CAMK4 MTAP KRR1 TTC19 REST RANBP6 SPG11
NOC3L SFXN1 MAP3K2 TOP2B TRAPPC11 DLD DPP8 HADHB ARHGAP12 ZMYND11 CLASP2 FBXO3 ZNF721 ARHGEF12 EPM2AIP1 LRRC40 ZFP91 UBR3 LIN7C TEX56P PIK3CA DIP2B ZNF800 DOP1A ZNF654
ACOX1 PITPNB KLF12 ARNT AQR XPO4 COX15 TOPORS TCF12 NR3C1 TAPT1 MSL2 MAPK8 ABRAXAS2 MPHOSPH9 PJA2 NR1D2 NHLRC2 DDX6 CLPX DENND1B VPS13C BACH1 SLC25A46 THAP12
BCLAF1 RRH N4BP2L2 ELK4 CTDSPL2 SS18 STK38L SETD7 RICTOR ATM ZNF680 TNKS RNF169 MPDZ TBCEL CARF SCYL2 MKLN1 USP37 UBE3A GPALPP1 WASHC4 CEP76 BBS10 SCAF11
RBM7 CUL2 TRAPPC8 PDCD6IP ZBTB37 CPEB4 ZBTB41 SLK SECISBP2L XRN1 OR5G5P INTS2 GDI2 SYNJ1 IPO8 REV1 FBXO7 ZBTB11 MCMBP PPTC7 GABPA RFX7 TMX4 GTF2H1 CCNT1
SETX EFL1 RBM27 NUP54 NUP58 TMX3 ZNF184 EEIG2 FBXO28 ATPAF1 AKAP11 PDIK1L CENPC VCPIP1 ABCE1 ZMYM6 RFFL PRPF38A GEN1 MXI1 APC KPNA1 MBTD1 OGA ZDHHC21
RBM12 LANCL1 FAM8A1 CFAP97 PCNX4 SENP6 EXOC5 OTULIN RELCH TNKS2 KAT2B MFAP3 TCEA1P3 DDI2 MAPK14 ZNF484 MIB1 MORC3 COX6CP7 NOL11 KLHL15 DCAF17 CDC42BPA QKI LIN54
COPS2 ZBTB44 SIRT1 LMBRD2 RABEP1 UVRAG MTREX ZMYM1 PANK3 TBC1D5 DCUN1D4 PSD3 AHR RBM26 KDM5A CLINT1 ESD SP1 SESN1 NAA25 CLDN12 LTN1 SEC24B SOCS6 TRGV11
TTC14 OTUD4 FNDC3A CIPC SLC39A8 WDR7 MTMR6 PDS5A PEX12 PCM1 MED14 PPP1R15B FERMT2 OR5AO1P NHLRC3 KIAA1143 PDE1B LINS1 CCDC50 ATP11B NUCKS1 RP4-604A21.1 PI4K2B RP11-835E18.4 RP11-1100L3.4
SELENOI HAUS6 FCHSD2 SRSF1 CTC-431G16.3 NUP153 ZBTB6 ATG2B GNAI1 TASOR TBC1D23 ATP13A3 WDR75 PUS10 RP11-753C18.8 TRIM23 PBRM1 HNRNPA1P9 SRSF10 BICRAL CEP57 NAA50 ADGRL2 CEPT1 PRP4K
PIKFYVE RSBN1 UBXN7 HBP1 FHIP2A MTNAP1 DBT SLC30A1 ATL2 GNA13 TRPM7 PTPN11 RP11-177C12.1 KRTAP10-8 MTR PPIL3 FOXN2 NET1 RHOT1 PPP6R3 NCOA7 KLHL9 SMCHD1 RALGAPA1 PKN2
